cerebellum vermis lobule I
Mus musculus, Alliance of Genome Resources curated wild-type expression

Identifier: EMAPA:35225
Parent terms: is a cerebellum vermis lobule
Aspect: anatomical structure

Genes expressed here (8):
- Pcdh10 (protocadherin 10): (TS28, knock-in reporter) PMID:28542916
- Cntn1 (contactin 1): (TS27, immunohistochemistry) PMID:25820347; (TS28, immunohistochemistry) PMID:25820347
- Sst (somatostatin): (TS28, immunohistochemistry) PMID:11780120
- Calb1 (calbindin 1): (TS28, immunohistochemistry) PMID:38251865
- Acp2 (acid phosphatase 2, lysosomal): (TS28, immunohistochemistry) PMID:23780826
- Fgf10 (fibroblast growth factor 10): (TS28, RNA in situ) PMID:19544582
- Fgf3 (fibroblast growth factor 3): (TS28, RNA in situ) PMID:19544582
- Aldoc (aldolase C, fructose-bisphosphate): (TS28, immunohistochemistry) PMID:23780826
